Organism: Rattus norvegicus
Source: Rat Genome Database disease ontology annotations
Evidence codes: ISO sequence orthology

Genes annotated directly (2):
- Gnai3 (G protein subunit alpha i3): ISO from OMIM; ISO from ClinVar PMID:22560091
- Plcb4 (phospholipase C, beta 4): ISO from ClinVar PMID:22560091

Disease: Auriculocondylar Syndrome 1
Identifier: DOID:9002492
Synonyms: ARCND1; GNAI3-RELATED CONDITION
Parent terms: is a Auriculocondylar Syndrome
